Compound: oligomycin A
Species: Homo sapiens
Database: DSigDB
Evidence: text mining of abstracts

Genes named with it (13):
- APRT (adenine phosphoribosyltransferase): PMID 20100539, 22415305, 24748590, 21851339, 20860495
- ATP1B1 (ATPase Na+/K+ transporting subunit beta 1): PMID 23597783, 21748405, 19654010, 21530606, 20157008, 21490576
- ATP5F1E (ATP synthase F1 subunit epsilon): PMID 21699201, 23494613, 21515276, 24659698, 23680378, 24375796
- ATP8A2 (ATPase phospholipid transporting 8A2): PMID 20156838, 23597783, 20124409, 23376829, 24162022, 23407638
- CYCS (cytochrome c, somatic): PMID 21791201, 22404942, 22437740, 20713103, 21688046, 22076676
- DHFR (dihydrofolate reductase): PMID 23523615, 22435535, 22415305, 21851339, 23277190, 20519126
- HMOX1 (heme oxygenase 1): PMID 22210380, 20875851, 20875851, 22683349, 22683349
- INS (insulin): PMID 20375272, 20582536, 21851339, 23499835, 21340672, 23277190
- NDUFA5 (NADH:ubiquinone oxidoreductase subunit A5): PMID 20157008, 22024101, 22564751, 22305999, 23671162
- OPTN (optineurin): PMID 19654010, 22108212, 24932580, 24609059, 24713147, 22549761
- ROS1 (ROS proto-oncogene 1, receptor tyrosine kinase): PMID 21755012, 23608753, 24909818, 22437740, 20230776, 23313597
- SLC25A20 (solute carrier family 25 member 20): PMID 24786291, 20230776, 20712982, 24319970, 24400567
- WDTC1 (WD and tetratricopeptide repeats 1): PMID 24862266, 21040305, 21187088, 19597902, 24089211, 24349464
